Organism: Homo sapiens
Source: DISEASES (Jensen lab), knowledge channel; confidence from 1 to 5

Genes annotated directly (2):
- CISD2 (CDGSH iron sulfur domain 2): confidence 5, MedlinePlus
- WFS1 (wolframin ER transmembrane glycoprotein): confidence 5, MedlinePlus

Term: Wolfram syndrome
A syndrome that is characterized by diabetes mellitus, optic atrophy, and deafness.
Identifier: DOID:10632
Synonyms: diabetes insipidus and mellitus with optic atrophy and deafness; diabetes insipidus, diabetes mellitus, optic atrophy, and deafness; DIDMOAD; DIDMOAD syndrome; DIDMOADUD; WFS
Parent terms: is a Deaf-Blind Disorders; is a Hereditary Optic Atrophies; is a diabetes insipidus; is a type 1 diabetes mellitus
